# Wnt signaling pathway (GO:0016055)

Organism: Homo sapiens
Source: miEAA, GO Annotations indirect mature

microRNAs (710):
hsa-let-7a-5p, hsa-let-7b-5p, hsa-let-7c-3p, hsa-let-7c-5p, hsa-let-7d-5p, hsa-let-7e-5p, hsa-let-7f-5p, hsa-let-7g-5p, hsa-let-7i-5p, hsa-miR-1-3p, hsa-miR-106a-3p, hsa-miR-106a-5p, hsa-miR-106b-5p, hsa-miR-10a-3p, hsa-miR-10a-5p, hsa-miR-10b-5p, hsa-miR-1185-5p, hsa-miR-1203, hsa-miR-1207-5p, hsa-miR-1224-3p, hsa-miR-1224-5p, hsa-miR-1227-3p, hsa-miR-1228-3p, hsa-miR-1233-5p, hsa-miR-1236-3p,
hsa-miR-1238-3p, hsa-miR-124-3p, hsa-miR-1244, hsa-miR-1245b-3p, hsa-miR-1249-3p, hsa-miR-1249-5p, hsa-miR-1250-3p, hsa-miR-1251-5p, hsa-miR-1252-3p, hsa-miR-1257, hsa-miR-125a-3p, hsa-miR-125b-5p, hsa-miR-126-3p, hsa-miR-1266-5p, hsa-miR-127-5p, hsa-miR-1271-5p, hsa-miR-1273h-5p, hsa-miR-1277-5p, hsa-miR-1287-3p, hsa-miR-1288-5p, hsa-miR-129-5p, hsa-miR-1294, hsa-miR-1297, hsa-miR-1301-5p, hsa-miR-1304-5p,
hsa-miR-130b-5p, hsa-miR-1324, hsa-miR-133a-5p, hsa-miR-1343-3p, hsa-miR-1343-5p, hsa-miR-136-5p, hsa-miR-138-5p, hsa-miR-141-5p, hsa-miR-142-3p, hsa-miR-1468-3p, hsa-miR-146a-3p, hsa-miR-147a, hsa-miR-148b-3p, hsa-miR-149-3p, hsa-miR-150-5p, hsa-miR-153-3p, hsa-miR-153-5p, hsa-miR-1537-5p, hsa-miR-154-3p, hsa-miR-154-5p, hsa-miR-155-5p, hsa-miR-15a-5p, hsa-miR-15b-5p, hsa-miR-16-5p, hsa-miR-17-3p,
hsa-miR-17-5p, hsa-miR-181a-5p, hsa-miR-181b-2-3p, hsa-miR-181b-3p, hsa-miR-181b-5p, hsa-miR-181c-5p, hsa-miR-181d-5p, hsa-miR-182-5p, hsa-miR-1827, hsa-miR-183-3p, hsa-miR-183-5p, hsa-miR-186-3p, hsa-miR-186-5p, hsa-miR-190a-3p, hsa-miR-1910-3p, hsa-miR-1910-5p, hsa-miR-192-5p, hsa-miR-195-5p, hsa-miR-197-3p, hsa-miR-1972, hsa-miR-199a-3p, hsa-miR-199a-5p, hsa-miR-199b-3p, hsa-miR-199b-5p, hsa-miR-19a-3p,
hsa-miR-19b-3p, hsa-miR-200b-3p, hsa-miR-202-3p, hsa-miR-202-5p, hsa-miR-203a-3p, hsa-miR-203b-3p, hsa-miR-205-3p, hsa-miR-20a-5p, hsa-miR-20b-3p, hsa-miR-20b-5p, hsa-miR-21-5p, hsa-miR-211-3p, hsa-miR-2113, hsa-miR-2114-5p, hsa-miR-2116-3p, hsa-miR-2117, hsa-miR-214-5p, hsa-miR-215-5p, hsa-miR-216b-3p, hsa-miR-218-2-3p, hsa-miR-218-5p, hsa-miR-219b-3p, hsa-miR-221-3p, hsa-miR-221-5p, hsa-miR-23a-3p,
hsa-miR-23a-5p, hsa-miR-23b-5p, hsa-miR-24-3p, hsa-miR-2467-3p, hsa-miR-25-3p, hsa-miR-25-5p, hsa-miR-2682-5p, hsa-miR-26a-5p, hsa-miR-26b-5p, hsa-miR-27a-3p, hsa-miR-28-5p, hsa-miR-296-5p, hsa-miR-299-5p, hsa-miR-29b-3p, hsa-miR-29c-3p, hsa-miR-301a-5p, hsa-miR-301b-5p, hsa-miR-302a-3p, hsa-miR-302b-3p, hsa-miR-302c-3p, hsa-miR-302d-3p, hsa-miR-302e, hsa-miR-302f, hsa-miR-3065-3p, hsa-miR-30a-5p,
hsa-miR-30b-3p, hsa-miR-30b-5p, hsa-miR-30c-2-3p, hsa-miR-30c-5p, hsa-miR-30d-5p, hsa-miR-30e-5p, hsa-miR-3115, hsa-miR-3120-5p, hsa-miR-3121-5p, hsa-miR-3124-3p, hsa-miR-3125, hsa-miR-3126-5p, hsa-miR-3129-5p, hsa-miR-3140-3p, hsa-miR-3140-5p, hsa-miR-3144-3p, hsa-miR-3146, hsa-miR-3147, hsa-miR-3148, hsa-miR-3150a-3p, hsa-miR-3150b-3p, hsa-miR-3151-5p, hsa-miR-3153, hsa-miR-3154, hsa-miR-3155a,
hsa-miR-3155b, hsa-miR-3160-5p, hsa-miR-3163, hsa-miR-3166, hsa-miR-3173-3p, hsa-miR-3175, hsa-miR-3179, hsa-miR-3185, hsa-miR-3187-3p, hsa-miR-3191-5p, hsa-miR-3194-5p, hsa-miR-3199, hsa-miR-32-5p, hsa-miR-3202, hsa-miR-324-3p, hsa-miR-325, hsa-miR-329-3p, hsa-miR-331-5p, hsa-miR-335-3p, hsa-miR-335-5p, hsa-miR-337-3p, hsa-miR-33a-3p, hsa-miR-342-3p, hsa-miR-342-5p, hsa-miR-34a-5p,
hsa-miR-34b-5p, hsa-miR-3605-5p, hsa-miR-3609, hsa-miR-3612, hsa-miR-3613-3p, hsa-miR-3617-5p, hsa-miR-3618, hsa-miR-362-3p, hsa-miR-3622b-5p, hsa-miR-363-3p, hsa-miR-3646, hsa-miR-3650, hsa-miR-3659, hsa-miR-365a-3p, hsa-miR-365a-5p, hsa-miR-365b-5p, hsa-miR-3662, hsa-miR-3664-3p, hsa-miR-3664-5p, hsa-miR-3667-3p, hsa-miR-367-3p, hsa-miR-3672, hsa-miR-3674, hsa-miR-3679-5p, hsa-miR-3680-3p,
hsa-miR-3681-5p, hsa-miR-3682-3p, hsa-miR-3689a-3p, hsa-miR-3689b-3p, hsa-miR-3689c, hsa-miR-3689d, hsa-miR-3690, hsa-miR-3691-5p, hsa-miR-3714, hsa-miR-371b-5p, hsa-miR-372-3p, hsa-miR-373-3p, hsa-miR-373-5p, hsa-miR-374a-5p, hsa-miR-375-3p, hsa-miR-376a-5p, hsa-miR-377-5p, hsa-miR-378a-5p, hsa-miR-379-3p, hsa-miR-383-3p, hsa-miR-383-5p, hsa-miR-3915, hsa-miR-3916, hsa-miR-3921, hsa-miR-3924,
hsa-miR-3927-3p, hsa-miR-3929, hsa-miR-3934-5p, hsa-miR-3935, hsa-miR-3942-3p, hsa-miR-410-3p, hsa-miR-411-5p, hsa-miR-421, hsa-miR-424-5p, hsa-miR-425-3p, hsa-miR-4254, hsa-miR-4257, hsa-miR-4258, hsa-miR-4262, hsa-miR-4265, hsa-miR-4267, hsa-miR-4268, hsa-miR-4270, hsa-miR-4272, hsa-miR-4279, hsa-miR-4282, hsa-miR-4284, hsa-miR-4287, hsa-miR-4296, hsa-miR-4299,
hsa-miR-4304, hsa-miR-4307, hsa-miR-4313, hsa-miR-4322, hsa-miR-4325, hsa-miR-4327, hsa-miR-433-5p, hsa-miR-4418, hsa-miR-4420, hsa-miR-4423-3p, hsa-miR-4425, hsa-miR-4427, hsa-miR-4433a-3p, hsa-miR-4433b-3p, hsa-miR-4433b-5p, hsa-miR-4434, hsa-miR-4440, hsa-miR-4441, hsa-miR-4446-3p, hsa-miR-4447, hsa-miR-4452, hsa-miR-4455, hsa-miR-4458, hsa-miR-4465, hsa-miR-4469,
hsa-miR-4470, hsa-miR-4472, hsa-miR-4476, hsa-miR-4478, hsa-miR-4496, hsa-miR-449c-5p, hsa-miR-4500, hsa-miR-450b-5p, hsa-miR-4512, hsa-miR-4516, hsa-miR-4518, hsa-miR-4522, hsa-miR-4524a-3p, hsa-miR-4524a-5p, hsa-miR-4524b-5p, hsa-miR-4529-5p, hsa-miR-4531, hsa-miR-4533, hsa-miR-4539, hsa-miR-455-3p, hsa-miR-455-5p, hsa-miR-4632-3p, hsa-miR-4635, hsa-miR-4637, hsa-miR-4642,
hsa-miR-4646-3p, hsa-miR-4649-3p, hsa-miR-4651, hsa-miR-4653-5p, hsa-miR-4658, hsa-miR-4659a-3p, hsa-miR-4659b-3p, hsa-miR-4664-5p, hsa-miR-4667-3p, hsa-miR-4667-5p, hsa-miR-4668-5p, hsa-miR-4669, hsa-miR-4671-3p, hsa-miR-4676-5p, hsa-miR-4678, hsa-miR-4680-3p, hsa-miR-4685-3p, hsa-miR-4685-5p, hsa-miR-4687-5p, hsa-miR-4689, hsa-miR-4694-3p, hsa-miR-4695-5p, hsa-miR-4698, hsa-miR-4699-5p, hsa-miR-4700-5p,
hsa-miR-4703-3p, hsa-miR-4707-5p, hsa-miR-4708-5p, hsa-miR-4709-5p, hsa-miR-4710, hsa-miR-4711-3p, hsa-miR-4712-3p, hsa-miR-4713-5p, hsa-miR-4716-3p, hsa-miR-4717-3p, hsa-miR-4722-5p, hsa-miR-4723-5p, hsa-miR-4724-5p, hsa-miR-4728-3p, hsa-miR-4728-5p, hsa-miR-4731-5p, hsa-miR-4736, hsa-miR-4740-3p, hsa-miR-4743-5p, hsa-miR-4747-5p, hsa-miR-4753-3p, hsa-miR-4760-5p, hsa-miR-4762-3p, hsa-miR-4762-5p, hsa-miR-4763-3p,
hsa-miR-4764-5p, hsa-miR-4768-3p, hsa-miR-4768-5p, hsa-miR-4779, hsa-miR-4780, hsa-miR-4784, hsa-miR-4797-5p, hsa-miR-4802-3p, hsa-miR-484, hsa-miR-485-5p, hsa-miR-487b-3p, hsa-miR-491-5p, hsa-miR-493-3p, hsa-miR-495-3p, hsa-miR-497-5p, hsa-miR-4999-3p, hsa-miR-499a-3p, hsa-miR-499b-3p, hsa-miR-5003-3p, hsa-miR-5007-5p, hsa-miR-5008-3p, hsa-miR-5010-3p, hsa-miR-5011-5p, hsa-miR-503-5p, hsa-miR-504-5p,
hsa-miR-505-3p, hsa-miR-505-5p, hsa-miR-507, hsa-miR-509-3-5p, hsa-miR-509-5p, hsa-miR-5092, hsa-miR-510-5p, hsa-miR-514a-3p, hsa-miR-514b-3p, hsa-miR-516a-3p, hsa-miR-5187-3p, hsa-miR-518a-5p, hsa-miR-5193, hsa-miR-5196-5p, hsa-miR-5197-3p, hsa-miR-5197-5p, hsa-miR-519a-3p, hsa-miR-519b-3p, hsa-miR-519c-3p, hsa-miR-519d-3p, hsa-miR-520a-3p, hsa-miR-520b-3p, hsa-miR-520c-3p, hsa-miR-520d-3p, hsa-miR-520e-3p,
hsa-miR-520g-3p, hsa-miR-520h, hsa-miR-526b-3p, hsa-miR-526b-5p, hsa-miR-527, hsa-miR-532-3p, hsa-miR-539-5p, hsa-miR-542-3p, hsa-miR-543, hsa-miR-544a, hsa-miR-545-3p, hsa-miR-548a-3p, hsa-miR-548a-5p, hsa-miR-548ab, hsa-miR-548ad-5p, hsa-miR-548ae-3p, hsa-miR-548ae-5p, hsa-miR-548ah-3p, hsa-miR-548ah-5p, hsa-miR-548aj-3p, hsa-miR-548aj-5p, hsa-miR-548ak, hsa-miR-548am-3p, hsa-miR-548am-5p, hsa-miR-548ap-5p,
hsa-miR-548aq-3p, hsa-miR-548aq-5p, hsa-miR-548ar-3p, hsa-miR-548ar-5p, hsa-miR-548as-5p, hsa-miR-548at-5p, hsa-miR-548au-3p, hsa-miR-548au-5p, hsa-miR-548av-3p, hsa-miR-548aw, hsa-miR-548ay-5p, hsa-miR-548az-3p, hsa-miR-548az-5p, hsa-miR-548b-5p, hsa-miR-548bb-5p, hsa-miR-548c-5p, hsa-miR-548d-5p, hsa-miR-548e-3p, hsa-miR-548e-5p, hsa-miR-548f-3p, hsa-miR-548f-5p, hsa-miR-548g-5p, hsa-miR-548h-5p, hsa-miR-548i, hsa-miR-548j-3p,
hsa-miR-548j-5p, hsa-miR-548l, hsa-miR-548n, hsa-miR-548o-3p, hsa-miR-548o-5p, hsa-miR-548p, hsa-miR-548t-5p, hsa-miR-548w, hsa-miR-548x-3p, hsa-miR-548x-5p, hsa-miR-548y, hsa-miR-554, hsa-miR-557, hsa-miR-5571-5p, hsa-miR-5582-3p, hsa-miR-5583-3p, hsa-miR-5584-5p, hsa-miR-5585-5p, hsa-miR-5588-3p, hsa-miR-5589-3p, hsa-miR-5589-5p, hsa-miR-559, hsa-miR-561-3p, hsa-miR-568, hsa-miR-5680,
hsa-miR-5683, hsa-miR-5684, hsa-miR-5688, hsa-miR-5692a, hsa-miR-5696, hsa-miR-5698, hsa-miR-5701, hsa-miR-5703, hsa-miR-574-5p, hsa-miR-575, hsa-miR-578, hsa-miR-579-3p, hsa-miR-580-3p, hsa-miR-580-5p, hsa-miR-583, hsa-miR-584-5p, hsa-miR-590-3p, hsa-miR-596, hsa-miR-603, hsa-miR-608, hsa-miR-6083, hsa-miR-6086, hsa-miR-6131, hsa-miR-6134, hsa-miR-616-5p,
hsa-miR-618, hsa-miR-621, hsa-miR-623, hsa-miR-624-3p, hsa-miR-627-3p, hsa-miR-627-5p, hsa-miR-628-3p, hsa-miR-629-3p, hsa-miR-640, hsa-miR-641, hsa-miR-646, hsa-miR-6499-3p, hsa-miR-650, hsa-miR-6501-3p, hsa-miR-6502-5p, hsa-miR-6504-3p, hsa-miR-6508-5p, hsa-miR-651-5p, hsa-miR-6510-3p, hsa-miR-6511a-5p, hsa-miR-6513-3p, hsa-miR-6514-3p, hsa-miR-6515-3p, hsa-miR-6516-5p, hsa-miR-652-3p,
hsa-miR-653-3p, hsa-miR-656-3p, hsa-miR-658, hsa-miR-664b-3p, hsa-miR-665, hsa-miR-670-3p, hsa-miR-6717-5p, hsa-miR-6721-5p, hsa-miR-6726-3p, hsa-miR-6732-3p, hsa-miR-6733-5p, hsa-miR-6734-3p, hsa-miR-6736-3p, hsa-miR-6737-3p, hsa-miR-6737-5p, hsa-miR-6739-5p, hsa-miR-6742-5p, hsa-miR-6746-5p, hsa-miR-6747-3p, hsa-miR-6747-5p, hsa-miR-6754-5p, hsa-miR-6758-3p, hsa-miR-6759-5p, hsa-miR-6762-3p, hsa-miR-6763-5p,
hsa-miR-6770-5p, hsa-miR-6771-5p, hsa-miR-6773-3p, hsa-miR-6776-3p, hsa-miR-6778-3p, hsa-miR-6778-5p, hsa-miR-6779-5p, hsa-miR-6780a-3p, hsa-miR-6780a-5p, hsa-miR-6780b-3p, hsa-miR-6783-3p, hsa-miR-6784-5p, hsa-miR-6785-5p, hsa-miR-6789-3p, hsa-miR-6790-3p, hsa-miR-6790-5p, hsa-miR-6793-3p, hsa-miR-6794-5p, hsa-miR-6796-5p, hsa-miR-6797-5p, hsa-miR-6799-5p, hsa-miR-6800-3p, hsa-miR-6801-3p, hsa-miR-6802-5p, hsa-miR-6804-3p,
hsa-miR-6807-5p, hsa-miR-6808-5p, hsa-miR-6809-3p, hsa-miR-6810-3p, hsa-miR-6811-3p, hsa-miR-6812-5p, hsa-miR-6815-5p, hsa-miR-6817-3p, hsa-miR-6818-5p, hsa-miR-6819-5p, hsa-miR-6821-3p, hsa-miR-6825-5p, hsa-miR-6829-5p, hsa-miR-6831-5p, hsa-miR-6833-3p, hsa-miR-6835-3p, hsa-miR-6837-5p, hsa-miR-6838-3p, hsa-miR-6838-5p, hsa-miR-6840-3p, hsa-miR-6840-5p, hsa-miR-6841-3p, hsa-miR-6843-3p, hsa-miR-6844, hsa-miR-6845-3p,
hsa-miR-6847-3p, hsa-miR-6848-3p, hsa-miR-6849-5p, hsa-miR-6851-5p, hsa-miR-6858-3p, hsa-miR-6858-5p, hsa-miR-6859-5p, hsa-miR-6864-3p, hsa-miR-6865-3p, hsa-miR-6865-5p, hsa-miR-6867-3p, hsa-miR-6867-5p, hsa-miR-6868-3p, hsa-miR-6870-5p, hsa-miR-6871-5p, hsa-miR-6873-3p, hsa-miR-6873-5p, hsa-miR-6875-3p, hsa-miR-6875-5p, hsa-miR-6876-5p, hsa-miR-6879-3p, hsa-miR-6879-5p, hsa-miR-6880-5p, hsa-miR-6883-5p, hsa-miR-6886-5p,
hsa-miR-6888-3p, hsa-miR-6889-3p, hsa-miR-6890-5p, hsa-miR-6891-5p, hsa-miR-6893-5p, hsa-miR-6895-3p, hsa-miR-7-5p, hsa-miR-7106-3p, hsa-miR-7106-5p, hsa-miR-7110-3p, hsa-miR-7111-3p, hsa-miR-7111-5p, hsa-miR-7113-3p, hsa-miR-7113-5p, hsa-miR-7150, hsa-miR-7157-3p, hsa-miR-7158-3p, hsa-miR-7158-5p, hsa-miR-7159-5p, hsa-miR-7160-5p, hsa-miR-744-3p, hsa-miR-7515, hsa-miR-758-5p, hsa-miR-764, hsa-miR-765,
hsa-miR-7703, hsa-miR-7844-5p, hsa-miR-7854-3p, hsa-miR-7977, hsa-miR-8052, hsa-miR-8053, hsa-miR-8055, hsa-miR-8061, hsa-miR-8062, hsa-miR-8064, hsa-miR-8065, hsa-miR-8066, hsa-miR-8067, hsa-miR-8070, hsa-miR-8073, hsa-miR-8084, hsa-miR-8089, hsa-miR-8485, hsa-miR-873-5p, hsa-miR-875-5p, hsa-miR-924, hsa-miR-92a-2-5p, hsa-miR-92a-3p, hsa-miR-92b-3p, hsa-miR-93-5p,
hsa-miR-934, hsa-miR-935, hsa-miR-939-5p, hsa-miR-940, hsa-miR-942-5p, hsa-miR-95-5p, hsa-miR-9500, hsa-miR-96-5p, hsa-miR-98-5p, hsa-miR-99a-5p
